DGIdb Drug Targets 2026
Organism: Homo sapiens
Source: Harmonizome
Sets of proteins targeted by drugs by data aggregation

RIFAPENTINE: NAT2, ABCB1, AR
PIRBUTEROL ACETATE: ADRB2
TYROSINE HYDROXYLASE INHIBITOR: BDNF, SLC6A2
MIPOMERSEN: APOB, LDLR
BCL3 INHIBITOR JS6: BCL3
TENOFOVIR ALAFENAMIDE: TAS2R39, ABCB1, CYP3A4
PHYTOESTROGEN: EPHA8, LDLR, CYP19A1, BRCA1
  Any compound produced by a plant that happens to have estrogenic activity. (Chemical Entities of Biological Interest Ontology, CHEBI_76989)
LY367385: GRM1, APEX1
METHYL ROBUSTONE: SMN2, SMN1, ALDH1A1, TP53, CYP3A4
DIANEXIN: ANXA5
HEXADECYLTRIMETHYLAMMONIUM CHLORIDE: AR
SVEP1: ITGA9
  sushi, von Willebrand factor type A, EGF and pentraxin domain containing 1.  (NCBI Entrez Gene Database, 79987)
BAY1125976: AKT2, AKT3, PTEN, AKT1, PIK3CA
CEPHALORIDINE: APEX1
MRE 3008F20: ADORA2B, ADORA1, ADORA3, ADORA2A
BALOXAVIR MARBOXIL: BLOC1S6
AZD3463: ALK, EML4, ROS1, IGF1R
SIPULEUCEL-T: ACP3
XPC-5462: SCN2A, SCN8A
DH376: DAGLA, DAGLB
LY301875: AGTR1
DY131: ESRRB, ESRRG
NOMACOPAN: C5, LTB4R2, LTB4R
GALANTAMINE HYDROBROMIDE: ACHE, IDH1
XANTHONE: HSD17B10, CYP3A4
  The parent compound of the xanthone class consisting of xanthene bearing a single oxo substituent at position 9. (Chemical Entities of Biological Interest Ontology, CHEBI_37647)
PROPYLPARABEN: PPARG, ESR1, ALDH1A1, NFE2L2, AR
PYRVINIUM: APC, BRAF
REMACEMIDE HYDROCHLORIDE: BAZ2B
CHLORAMPHENICOL PALMITATE: AR
  A palmitate ester that has formula C27H42Cl2N2O6. (Chemical Entities of Biological Interest Ontology, CHEBI_3605)
DELTIBANT: BDKRB2
